transmitter-gated monoatomic ion channel activity
Xenopus laevis, Gene Ontology annotations

Enables the transmembrane transfer of an ion by a channel that opens when a specific neurotransmitter has been bound by the channel complex or one of its constituent parts.

Identifier: GO:0022824
Parent terms: is a extracellular ligand-gated monoatomic ion channel activity; is a transmitter-gated channel activity
Child terms with annotated genes: glutamate-gated receptor activity (8); GABA-gated chloride ion channel activity (1); transmitter-gated monoatomic ion channel activity involved in regulation of postsynaptic membrane potential (16)
Aspect: molecular function
Evidence codes: IEA electronic annotation

Genes annotated directly: enables, IEA (9):
- glra2.L (glycine receptor alpha 2 L homeolog)
- glra2.S (glycine receptor alpha 2 S homeolog)
- glra3.L (glycine receptor alpha 3 L homeolog)
- glra3.S (glycine receptor alpha 3 S homeolog)
- gria1.L (glutamate receptor, ionotropic, AMPA 1 L homeolog)
- gria1.S (glutamate receptor, ionotropic, AMPA 1 S homeolog)
- gria2.L (glutamate receptor, ionotropic, AMPA 2 L homeolog)
- gria3.L (glutamate receptor, ionotropic, AMPA 3 L homeolog)
- gria4.L (glutamate receptor, ionotropic, AMPA 4 L homeolog)

Further genes annotated to more specific terms (25):
- chrna1.2.L (cholinergic receptor, nicotinic, alpha 1 (muscle), gene 2 L homeolog)
- chrna1.L (cholinergic receptor, nicotinic alpha 1 L homeolog)
- chrna1.S (cholinergic receptor, nicotinic alpha 1 S homeolog)
- chrna2.L (cholinergic receptor, nicotinic alpha 2 L homeolog)
- chrna2.S (cholinergic receptor, nicotinic alpha 2 S homeolog)
- chrna4.L (cholinergic receptor, nicotinic alpha 4 L homeolog)
- chrna4.S (cholinergic receptor, nicotinic alpha 4 S homeolog)
- chrna7.L (cholinergic receptor, nicotinic alpha 7 L homeolog)
- chrna7.S (cholinergic receptor, nicotinic alpha 7 S homeolog)
- chrnb1.L (cholinergic receptor, nicotinic beta 1 L homeolog)
- chrnb2.S (cholinergic receptor nicotinic beta 2 subunit S homeolog)
- chrnb3.L (cholinergic receptor, nicotinic beta 3 L homeolog)
- chrnb3.S (cholinergic receptor, nicotinic beta 3 S homeolog)
- chrnd.L (cholinergic receptor, nicotinic delta L homeolog)
- chrne.L (cholinergic receptor, nicotinic epsilon L homeolog)
- chrng.L (cholinergic receptor, nicotinic gamma L homeolog)
- grik2.S (glutamate receptor, ionotropic, kainate 2 S homeolog)
- grin1.L (glutamate ionotropic receptor NMDA type subunit 1 L homeolog)
- grin1.S (glutamate ionotropic receptor NMDA type subunit 1 S homeolog)
- grin2a.L (glutamate receptor, ionotropic, N-methyl D-aspartate 2A L homeolog)
- grin2a.S (glutamate receptor, ionotropic, N-methyl D-aspartate 2A S homeolog)
- grin2b.L (glutamate receptor, ionotropic, N-methyl D-aspartate 2B L homeolog)
- grin2b.S
- grin2c.L (glutamate receptor, ionotropic, N-methyl D-aspartate 2C L homeolog)
- XB5799637.L (provisional ortholog of gamma-aminobutyric acid type A receptor subunit pi L homeolog)
